microRNA set: Wnt signaling pathway
Species: Mus musculus
Database: miEAA, KEGG mature

microRNAs (269):
mmu-let-7a-5p, mmu-let-7b-5p, mmu-let-7c-5p, mmu-let-7d-5p, mmu-let-7e-5p, mmu-let-7f-5p, mmu-let-7g-5p, mmu-let-7i-5p, mmu-miR-105, mmu-miR-10a-5p, mmu-miR-10b-5p, mmu-miR-1187, mmu-miR-1192, mmu-miR-1195, mmu-miR-1198-5p, mmu-miR-1199-5p, mmu-miR-122-5p, mmu-miR-124-3p, mmu-miR-1258-5p, mmu-miR-125a-3p, mmu-miR-125b-5p, mmu-miR-126a-3p, mmu-miR-126a-5p, mmu-miR-128-3p, mmu-miR-129-1-3p,
mmu-miR-129-2-3p, mmu-miR-129-5p, mmu-miR-1306-5p, mmu-miR-132-3p, mmu-miR-133a-3p, mmu-miR-136-5p, mmu-miR-138-5p, mmu-miR-139-5p, mmu-miR-140-5p, mmu-miR-142a-5p, mmu-miR-143-3p, mmu-miR-143-5p, mmu-miR-145a-5p, mmu-miR-146a-3p, mmu-miR-146a-5p, mmu-miR-146b-5p, mmu-miR-148a-3p, mmu-miR-148b-3p, mmu-miR-149-5p, mmu-miR-150-5p, mmu-miR-151-5p, mmu-miR-152-3p, mmu-miR-154-5p, mmu-miR-155-5p, mmu-miR-15a-5p,
mmu-miR-16-5p, mmu-miR-17-5p, mmu-miR-181a-5p, mmu-miR-182-5p, mmu-miR-183-5p, mmu-miR-184-3p, mmu-miR-185-5p, mmu-miR-186-5p, mmu-miR-188-3p, mmu-miR-1894-5p, mmu-miR-1896, mmu-miR-1897-5p, mmu-miR-190a-5p, mmu-miR-1912-3p, mmu-miR-194-5p, mmu-miR-1941-3p, mmu-miR-1955-3p, mmu-miR-1958, mmu-miR-195a-5p, mmu-miR-1961, mmu-miR-19a-3p, mmu-miR-19b-3p, mmu-miR-1a-3p, mmu-miR-200a-3p, mmu-miR-200b-3p,
mmu-miR-200c-3p, mmu-miR-202-3p, mmu-miR-203-3p, mmu-miR-203-5p, mmu-miR-205-5p, mmu-miR-206-3p, mmu-miR-208a-3p, mmu-miR-208b-3p, mmu-miR-20a-5p, mmu-miR-210-3p, mmu-miR-214-3p, mmu-miR-215-5p, mmu-miR-216a-5p, mmu-miR-216b-5p, mmu-miR-219a-5p, mmu-miR-223-3p, mmu-miR-23b-3p, mmu-miR-23b-5p, mmu-miR-24-3p, mmu-miR-26a-5p, mmu-miR-26b-5p, mmu-miR-27a-3p, mmu-miR-27b-3p, mmu-miR-290a-5p, mmu-miR-291a-3p,
mmu-miR-292a-5p, mmu-miR-294-3p, mmu-miR-295-3p, mmu-miR-297a-5p, mmu-miR-297b-3p, mmu-miR-298-5p, mmu-miR-29b-3p, mmu-miR-301b-3p, mmu-miR-302a-3p, mmu-miR-302b-3p, mmu-miR-302d-3p, mmu-miR-3057-3p, mmu-miR-3059-5p, mmu-miR-3060-3p, mmu-miR-3064-5p, mmu-miR-3065-5p, mmu-miR-3069-3p, mmu-miR-3072-3p, mmu-miR-3076-5p, mmu-miR-3078-5p, mmu-miR-3080-3p, mmu-miR-3082-5p, mmu-miR-3083-5p, mmu-miR-3085-3p, mmu-miR-3086-3p,
mmu-miR-3087-3p, mmu-miR-3089-5p, mmu-miR-3093-3p, mmu-miR-3095-3p, mmu-miR-3097-3p, mmu-miR-30a-5p, mmu-miR-30b-5p, mmu-miR-30c-5p, mmu-miR-30d-5p, mmu-miR-30e-5p, mmu-miR-31-5p, mmu-miR-3113-5p, mmu-miR-320-3p, mmu-miR-323-3p, mmu-miR-324-3p, mmu-miR-326-3p, mmu-miR-329-3p, mmu-miR-330-5p, mmu-miR-335-3p, mmu-miR-339-5p, mmu-miR-340-5p, mmu-miR-342-3p, mmu-miR-343, mmu-miR-344-3p, mmu-miR-344d-3p,
mmu-miR-344e-3p, mmu-miR-344f-5p, mmu-miR-3470a, mmu-miR-3473a, mmu-miR-3473c, mmu-miR-34a-5p, mmu-miR-34b-5p, mmu-miR-3572-3p, mmu-miR-361-5p, mmu-miR-362-3p, mmu-miR-362-5p, mmu-miR-363-5p, mmu-miR-369-3p, mmu-miR-370-3p, mmu-miR-374b-5p, mmu-miR-376c-3p, mmu-miR-377-3p, mmu-miR-384-5p, mmu-miR-3966, mmu-miR-3968, mmu-miR-3971, mmu-miR-410-3p, mmu-miR-425-5p, mmu-miR-434-3p, mmu-miR-448-3p,
mmu-miR-449a-5p, mmu-miR-451a, mmu-miR-452-3p, mmu-miR-466a-3p, mmu-miR-466a-5p, mmu-miR-466d-3p, mmu-miR-466d-5p, mmu-miR-466e-3p, mmu-miR-466e-5p, mmu-miR-466f, mmu-miR-466f-3p, mmu-miR-466f-5p, mmu-miR-466g, mmu-miR-466h-5p, mmu-miR-466i-3p, mmu-miR-466i-5p, mmu-miR-466j, mmu-miR-466k, mmu-miR-466l-5p, mmu-miR-466m-3p, mmu-miR-466m-5p, mmu-miR-466n-3p, mmu-miR-466n-5p, mmu-miR-466o-3p, mmu-miR-466p-5p,
mmu-miR-466q, mmu-miR-467f, mmu-miR-467g, mmu-miR-491-5p, mmu-miR-493-3p, mmu-miR-495-3p, mmu-miR-497a-5p, mmu-miR-499-5p, mmu-miR-501-5p, mmu-miR-503-5p, mmu-miR-5101, mmu-miR-511-3p, mmu-miR-5110, mmu-miR-5113, mmu-miR-5125, mmu-miR-5127, mmu-miR-5128, mmu-miR-5135, mmu-miR-532-3p, mmu-miR-540-3p, mmu-miR-541-5p, mmu-miR-544-5p, mmu-miR-546, mmu-miR-5626-3p, mmu-miR-582-5p,
mmu-miR-590-3p, mmu-miR-654-3p, mmu-miR-665-3p, mmu-miR-669b-5p, mmu-miR-669c-3p, mmu-miR-669e-5p, mmu-miR-669f-3p, mmu-miR-669g, mmu-miR-669h-3p, mmu-miR-669i, mmu-miR-669j, mmu-miR-669k-3p, mmu-miR-669m-3p, mmu-miR-669m-5p, mmu-miR-672-3p, mmu-miR-673-5p, mmu-miR-675-3p, mmu-miR-680, mmu-miR-686, mmu-miR-690, mmu-miR-692, mmu-miR-695, mmu-miR-6998-3p, mmu-miR-7018-5p, mmu-miR-7025-5p,
mmu-miR-703, mmu-miR-706, mmu-miR-709, mmu-miR-717, mmu-miR-7220-5p, mmu-miR-741-3p, mmu-miR-742-3p, mmu-miR-758-3p, mmu-miR-761, mmu-miR-7a-1-3p, mmu-miR-7a-2-3p, mmu-miR-7b-5p, mmu-miR-804, mmu-miR-876-5p, mmu-miR-882, mmu-miR-883a-3p, mmu-miR-883b-3p, mmu-miR-9-5p, mmu-miR-98-5p
